Organism: Xenopus laevis
Source: Alliance of Genome Resources disease annotations
Evidence codes: IEA electronic annotation

Associated genes (1):
- tsen34.L (tRNA splicing endonuclease subunit 34 L homeolog): implicated via orthology, IEA based on TSEN34 (Hsa)

Disease: pontocerebellar hypoplasia type 2C
A severe pontocerebellar hypoplasia that is characterized by progressive microcephaly, extrapyramidal dyskinesia, seizure and failure to thrive, has material basis in autosomal recessive inheritance of mutation in the TSEN34 gene.
Identifier: DOID:0060269
Synonyms: PCH2C; TSEN34-RELATED CONDITION
Parent terms: is a autosomal recessive disease; is a pontocerebellar hypoplasia type 2
